# proteolysis involved in cellular protein catabolic process (GO:0051603)

Organism: Caenorhabditis elegans
Source: WormEnrichr library GO Biological Process AutoRIF
Set type: genes linked to the term through PubMed papers that mention both

Genes (38):
glr-1, mtl-1, mec-4, gsa-1, deg-3, lig-4, ubc-22, cdr-1, swip-10, egl-30, hcf-1, aat-1, ari-1.1, wrn-1, kel-8, nmr-2, ced-3, clp-1, sup-37, mel-26, crt-1, asp-3, let-99, asp-4, tra-3,
deg-1, ttm-1, gpa-11, lin-35, vglu-3, sup-36, sup-35, mtl-2, cdc-48.1, ubc-18, clp-9, fem-3, pha-1
